# nuclear receptor-mediated steroid hormone signaling pathway

Organism: Sus scrofa
Source: Gene Ontology annotations
Aspect: biological process
Evidence codes: IBA biological aspect of ancestor; IEA electronic annotation; ISS sequence or structural similarity

A nuclear receptor-mediated signaling pathway initiated by a steroid binding to an intracellular receptor of the nuclear receptor protein family, and ending with regulation of a downstream cellular process, e.g. transcription.

Genes annotated directly (5):
- MED1 (mediator complex subunit 1): involved in, ISS; IEA
- NR3C1 (nuclear receptor subfamily 3 group C member 1): involved in, IBA
- ESR1 (estrogen receptor 1): involved in, ISS
- NR3C2 (nuclear receptor subfamily 3 group C member 2): involved in, IBA
- PGR (progesterone receptor): involved in, IBA

Genes annotated directly: involved in, IEA (17):
- ABHD2 (abhydrolase domain containing 2, acylglycerol lipase)
- AR (androgen receptor)
- CALCOCO1 (calcium binding and coiled-coil domain 1)
- ESRRA (estrogen related receptor alpha)
- ESRRB (estrogen related receptor beta)
- ESRRG (estrogen related receptor gamma)
- GPER1 (G protein-coupled estrogen receptor 1)
- NR2E3 (nuclear receptor subfamily 2 group E member 3)
- OR51E2
- PAQR7 (progestin and adipoQ receptor family member 7)
- PAQR8 (progestin and adipoQ receptor family member 8)
- PDE3A (phosphodiesterase 3A)
- PPARA (peroxisome proliferator activated receptor alpha)
- RXRA (retinoid X receptor alpha)
- RXRB (retinoid X receptor beta)
- RXRG (retinoid X receptor gamma)
- UBE3A (ubiquitin protein ligase E3A)

Further genes annotated to more specific terms (24):
TMF1, NEDD4, NCOA1, KDM4C, YWHAH, KDM3A, ZMIZ1, C1orf116, SRC, TRIP4, DAXX, SCGB2A2, POU4F2, ESR2, PADI2, UBR5, PHB1, RHOA, NKX3-1, RWDD1, LOC102166523, ZDHHC7, PPARGC1B, SAFB

Identifier: GO:0030518
Synonyms: intracellular steroid hormone receptor signaling pathway
Parent terms: is a steroid hormone receptor signaling pathway; is a nuclear receptor-mediated signaling pathway
Child terms with annotated genes: estrogen receptor signaling pathway (9); androgen receptor signaling pathway (13); nuclear receptor-mediated corticosteroid signaling pathway (3); progesterone receptor signaling pathway (8)
